Relations of Homo sapiens UQCC2 in MSigDB transcription factor motif sets, through Pathway Commons

UQCC2 has its expression controlled by EBF2; HIF1A; MYC; NRF1; POU2F1.